Gene set: neural crest cell migration
Species: Homo sapiens
Database: Harmonizome dataset GO Biological Process Annotations 2015
Description: The characteristic movement of cells from the dorsal ridge of the neural tube to a variety of locations in a vertebrate embryo. (Gene Ontology, GO_0001755)
Link: http://amigo.geneontology.org/amigo/term/GO:0001755
Set type: biological process

Genes (35):
- ACVR1 (activin A receptor type 1)
- CFL1 (cofilin 1)
- EDN3 (endothelin 3)
- EDNRB (endothelin receptor type B)
- EFNB1 (ephrin B1)
- ERBB4 (erb-b2 receptor tyrosine kinase 4)
- FGF19 (fibroblast growth factor 19)
- GBX2 (gastrulation brain homeobox 2)
- GDNF (glial cell derived neurotrophic factor)
- HAND2 (heart and neural crest derivatives expressed 2)
- HIF1A (hypoxia inducible factor 1 subunit alpha)
- HTR2B (5-hydroxytryptamine receptor 2B)
- ISL1 (ISL LIM homeobox 1)
- KITLG (KIT ligand)
- LAMA5 (laminin subunit alpha 5)
- LEF1 (lymphoid enhancer binding factor 1)
- NRP1 (neuropilin 1)
- NRTN (neurturin)
- OVOL2 (ovo like zinc finger 2)
- PAX3 (paired box 3)
- PAX6 (paired box 6)
- PHACTR4 (phosphatase and actin regulator 4)
- PHOX2B (paired like homeobox 2B)
- PITX2 (paired like homeodomain 2)
- RET (ret proto-oncogene)
- SEMA3A (semaphorin 3A)
- SEMA3C (semaphorin 3C)
- SEMA3F (semaphorin 3F)
- SHH (sonic hedgehog signaling molecule)
- SMO (smoothened, frizzled class receptor)
- SOX10 (SRY-box transcription factor 10)
- SOX8 (SRY-box transcription factor 8)
- TBX1 (T-box transcription factor 1)
- TWIST1 (twist family bHLH transcription factor 1)
- ZEB2 (zinc finger E-box binding homeobox 2)
